# steroid metabolic process

Organism: Caenorhabditis elegans
Source: Gene Ontology annotations
Aspect: biological process
Evidence codes: IBA biological aspect of ancestor; IEA electronic annotation

The chemical reactions and pathways involving steroids, compounds with a 1,2,cyclopentanoperhydrophenanthrene nucleus.

Genes annotated directly (5):
- srdf-2.2 (3-oxo-5alpha-steroid 4-dehydrogenase (NADP(+))): involved in, IEA
- daf-9 (3-ketosteroid oxygenase;Cytochrome P450): involved in, IBA
- Y7A5A.1 (Delta(24)-sterol reductase): involved in, IBA; IEA
- ZK1251.3 (3-oxo-5alpha-steroid 4-dehydrogenase (NADP(+))): involved in, IEA
- srdf-2.1 (3-oxo-5alpha-steroid 4-dehydrogenase (NADP(+))): involved in, IEA

Further genes annotated to more specific terms (33):
- ard-1 (3-hydroxyacyl-CoA dehydrogenase;3-hydroxyacyl-CoA dehydrogenase type-2)
- arv-1 (Protein ARV)
- C24A3.4 (Alpha-methylacyl-CoA racemase)
- C32D5.12 (3-beta hydroxysteroid dehydrogenase/isomerase domain-containing protein)
- daf-36 (Cholesterol 7-desaturase)
- dhcr-24 (Delta(24)-sterol reductase;Delta(24)-sterol reductase homolog dhcr-24)
- dhcr-7 (7-dehydrocholesterol reductase)
- dhs-11 ((3R)-3-hydroxyacyl-CoA dehydrogenase;Estradiol 17-beta-dehydrogenase 8-like)
- dhs-16 (3beta-hydroxysteroid dehydrogenase dhs-16)
- dhs-25 ((3R)-3-hydroxyacyl-CoA dehydrogenase)
- drd-1 (Fatty acid hydroxylase domain-containing protein)
- F32D8.13 (Phosphomevalonate kinase)
- F35C8.5 (Cholesterol 25-hydroxylase-like protein)
- F49E12.10 (Fatty acid hydroxylase domain-containing protein)
- gba-1 (Putative glucosylceramidase 1)
- gba-2 (Putative glucosylceramidase 2)
- gba-3 (Putative glucosylceramidase 3)
- gba-4 (Putative glucosylceramidase 4)
- hmgr-1 (3-hydroxy-3-methylglutaryl coenzyme A reductase)
- hosl-1 (Hormone-sensitive lipase)
- hsd-1 (3beta-hydroxysteroid dehydrogenase/Delta(5)-Delta(4) isomerase 1)
- hsd-2 (3-beta hydroxysteroid dehydrogenase/isomerase domain-containing protein)
- hsd-3 (3-beta hydroxysteroid dehydrogenase/isomerase domain-containing protein)
- let-767 (Very-long-chain 3-oxooacyl-coA reductase let-767)
- mboa-1 (O-acyltransferase)
- mvk-1 (GHMP kinase C-terminal domain-containing protein)
- strm-1 (Sterol 4-C-methyltransferase strm-1)
- T24H7.9 (GyrI-like small molecule binding domain-containing protein)
- tat-3 (Phospholipid-transporting ATPase)
- tat-4 (Phospholipid-transporting ATPase)
- Y48B6A.13 (Diphosphomevalonate decarboxylase)
- Y62E10A.6 (NADPH:adrenodoxin oxidoreductase, mitochondrial)
- ZK892.4 (CaiB/baiF CoA-transferase family protein ZK892.4)

Identifier: GO:0008202
Synonyms: steroid metabolism
Parent terms: is a lipid metabolic process
Child terms with annotated genes: steroid biosynthetic process (19); steroid catabolic process (1); bile acid metabolic process (2); androgen metabolic process (2); estrogen metabolic process (4); sterol metabolic process (23)
